BL1309 (WRN)
Homo sapiens, Harmonizome dataset NURSA Protein Complexes

Set type: protein complex
Association: protein-protein complex associations by identification of protein in complex recovered using IP-MS
Measurement: protein complex by immuno-precipitation followed by mass spectrometry

Genes (129):
DDB1 RUVBL1 CCT2 HSPA6 YWHAG HNRNPM ECHS1 DOCK7 HCFC1 UBQLN4 COPS4 SDR42E1 CEP170 DACT2 FLNA RBM39 TYRO3 SF3B1 TUBA1C CLTC TUBB4B RAVER1 RPS4Y1 RBBP7 CTTN
DDX41 SMC1A VIM CCAR2 TOP2B SP1 HSPB1 TP53BP1 RPL7 HSPA1B HSPA5 DOCK8 RFC2 MYH9 SF3B3 HSPA8 RUVBL2 RBM25 TTN PBRM1 TUBB2A PDCD11 KLHL20 KDM1A NUMA1
TUBB6 HNRNPR SMARCE1 EPRS1 LDHA TUBB NOLC1 MKI67 COPS7B TPX2 MUC7 ZNF579 DNAJA1 WTAP CALU CCT3 PLOD3 SMARCC2 NT5DC1 GTF2I NUP58 HNRNPU HSPA2 CDC5L MDC1
LARS1 TPR HDAC1 COPS6 TRIM29 RPS3 COPS8 HRNR RFC3 DSG1 TUBA3E EFNB1 EXOSC2 LRCH1 C4B GTF2IRD2B DARS1 PRUNE2 WRN DOCK9 PTBP1 KHSRP HSP90AB1 LMNA RPL11
NUCLEOLIN TOP2A NUP54 NPM1 WDR36 CPD DSP NHEJ1 ACTG1 ALCAM HSPA1L DNAH5 RPS2 ANXA2 NUP62 SFPQ SNRPA1 WASHC2C GPS1 RAB5C EEF1A2 RPL7A POLDIP3 NOP53 DDX17
HSPD1 EEF1D DOCK6 MAD1L1
